Endometrial Hyperplasia
Homo sapiens, Harmonizome dataset DisGeNET Gene-Disease Associations

Link: https://www.disgenet.org/browser/0/1/0/C0014173
Set type: disease
Association: gene-disease associations curated from genetic association studies
Measurement: genetic association by data aggregation from genome-wide association and other genetic association studies

Genes (134):
- RASSF1 (Ras association domain family member 1)
- OVGP1 (oviductal glycoprotein 1)
- MT-CO2 (mitochondrially encoded cytochrome c oxidase II)
- SUB1 (SUB1 regulator of transcription)
- CREBBP (CREB binding lysine acetyltransferase)
- DCTN6 (dynactin subunit 6)
- PRL (prolactin)
- PGR (progesterone receptor)
- HMOX1 (heme oxygenase 1)
- PAG1 (phosphoprotein membrane anchor with glycosphingolipid microdomains 1)
- CDK4 (cyclin dependent kinase 4)
- PRKCD (protein kinase C delta)
- IL2 (interleukin 2)
- TMEFF2 (transmembrane protein with EGF like and two follistatin like domains 2)
- AKR1C3 (aldo-keto reductase family 1 member C3)
- ERRFI1 (ERBB receptor feedback inhibitor 1)
- SF3B6 (splicing factor 3b subunit 6)
- KCNH2 (potassium voltage-gated channel subfamily H member 2)
- AKR1C1 (aldo-keto reductase family 1 member C1)
- CASP3 (caspase 3)
- GNRH1 (gonadotropin releasing hormone 1)
- LEP (leptin)
- DDX1 (DEAD-box helicase 1)
- ATM (ATM serine/threonine kinase)
- SQSTM1 (sequestosome 1)
- CYP11A1 (cytochrome P450 family 11 subfamily A member 1)
- GABPA (GA binding protein transcription factor subunit alpha)
- ESR1 (estrogen receptor 1)
- APC (APC regulator of Wnt signaling pathway)
- RARB (retinoic acid receptor beta)
- LCN2 (lipocalin 2)
- NFE2L2 (NFE2 like bZIP transcription factor 2)
- ESR2 (estrogen receptor 2)
- ZNRD2 (zinc ribbon domain containing 2)
- MTOR (mechanistic target of rapamycin kinase)
- PIK3CA (phosphatidylinositol-4,5-bisphosphate 3-kinase catalytic subunit alpha)
- CDK2 (cyclin dependent kinase 2)
- AR (androgen receptor)
- RPSA (ribosomal protein SA)
- CELSR2 (cadherin EGF LAG seven-pass G-type receptor 2)
- POU5F1 (POU class 5 homeobox 1)
- SFRP4 (secreted frizzled related protein 4)
- PTEN (phosphatase and tensin homolog)
- KRAS (KRas proto-oncogene, GTPase)
- CDK6 (cyclin dependent kinase 6)
- CDK2AP2 (cyclin dependent kinase 2 associated protein 2)
- SPRR2F (small proline rich protein 2F)
- MMP1 (matrix metallopeptidase 1)
- HSD17B7 (hydroxysteroid 17-beta dehydrogenase 7)
- TFF3 (trefoil factor 3)
- GJB2 (gap junction protein beta 2)
- CHST3 (carbohydrate sulfotransferase 3)
- RBP1 (retinol binding protein 1)
- CYP2B6 (cytochrome P450 family 2 subfamily B member 6)
- HTRA3 (HtrA serine peptidase 3)
- IGF2 (insulin like growth factor 2)
- INSR (insulin receptor)
- LAMTOR2 (late endosomal/lysosomal adaptor, MAPK and MTOR activator 2)
- TSC2 (TSC complex subunit 2)
- HS3ST2 (heparan sulfate-glucosamine 3-sulfotransferase 2)
- IFI27 (interferon alpha inducible protein 27)
- GLI1 (GLI family zinc finger 1)
- NCOA3 (nuclear receptor coactivator 3)
- PNPLA2 (patatin like domain 2, triacylglycerol lipase)
- TP53 (tumor protein p53)
- TERT (telomerase reverse transcriptase)
- COMT (catechol-O-methyltransferase)
- ST14 (ST14 transmembrane serine protease matriptase)
- HFE (homeostatic iron regulator)
- KLF4 (KLF transcription factor 4)
- RPP14 (ribonuclease P/MRP subunit p14)
- GNRH2 (gonadotropin releasing hormone 2)
- GJB1 (gap junction protein beta 1)
- PCBP4 (poly(rC) binding protein 4)
- TNF (tumor necrosis factor)
- APOE (apolipoprotein E)
- KLK4 (kallikrein related peptidase 4)
- NCOA1 (nuclear receptor coactivator 1)
- CD24 (CD24 molecule)
- CYP19A1 (cytochrome P450 family 19 subfamily A member 1)
- CTNNB1 (catenin beta 1)
- AMH (anti-Mullerian hormone)
- MAPK3 (mitogen-activated protein kinase 3)
- MRC1 (mannose receptor C-type 1)
- IGF1 (insulin like growth factor 1)
- CYP1A1 (cytochrome P450 family 1 subfamily A member 1)
- HPN (hepsin)
- CHAF1A (chromatin assembly factor 1 subunit A)
- PTGS2 (prostaglandin-endoperoxide synthase 2)
- DNMT1 (DNA methyltransferase 1)
- NANOG (Nanog homeobox)
- MLH1 (mutL homolog 1)
- SCGB1A1 (secretoglobin family 1A member 1)
- TMED7-TICAM2 (TMED7-TICAM2 readthrough)
- PAK1 (p21 (RAC1) activated kinase 1)
- HOXA10 (homeobox A10)
- STS (steroid sulfatase)
- MMP2 (matrix metallopeptidase 2)
- CSRP1 (cysteine and glycine rich protein 1)
- KAT2B (lysine acetyltransferase 2B)
- CCNB1 (cyclin B1)
- MMP26 (matrix metallopeptidase 26)
- PBK (PDZ binding kinase)
- GLI3 (GLI family zinc finger 3)
- CCND3 (cyclin D3)
- VHL (von Hippel-Lindau tumor suppressor)
- SRC (SRC proto-oncogene, non-receptor tyrosine kinase)
- PPARA (peroxisome proliferator activated receptor alpha)
- EIF4E (eukaryotic translation initiation factor 4E)
- ADM (adrenomedullin)
- GLI2 (GLI family zinc finger 2)
- STAT3 (signal transducer and activator of transcription 3)
- PAX2 (paired box 2)
- SERPINF1 (serpin family F member 1)
- TICAM2 (TIR domain containing adaptor molecule 2)
- EPHB4 (EPH receptor B4)
- SULT1E1 (sulfotransferase family 1E member 1)
- ADIPOQ (adiponectin, C1Q and collagen domain containing)
- CYP17A1 (cytochrome P450 family 17 subfamily A member 1)
- PKM (pyruvate kinase M1/2)
- PSMD9 (proteasome 26S subunit, non-ATPase 9)
- BCL2 (BCL2 apoptosis regulator)
- RBL2 (RB transcriptional corepressor like 2)
- ARID1A (AT-rich interaction domain 1A)
- TMED7 (transmembrane p24 trafficking protein 7)
- RPL36A (ribosomal protein L36a)
- MSH2 (mutS homolog 2)
- NCOR2 (nuclear receptor corepressor 2)
- CDKN2A (cyclin dependent kinase inhibitor 2A)
- OPN1LW (opsin 1, long wave sensitive)
- CCND1 (cyclin D1)
- GJA1 (gap junction protein alpha 1)
- CDKN1C (cyclin dependent kinase inhibitor 1C)
- S100A9 (S100 calcium binding protein A9)
